Gene list: phosphorus-oxygen lyase activity
Species: Homo sapiens
Database: Harmonizome dataset GO Molecular Function Annotations 2015
Description: Catalysis of the cleavage of a phosphorus-oxygen bond by other means than by hydrolysis or oxidation, or conversely adding a group to a double bond. (Gene Ontology, GO_0016849)
Link: http://amigo.geneontology.org/amigo/term/GO:0016849
Set type: molecular function

Genes (21):
ADCY1 ADCY10 ADCY2 ADCY3 ADCY4 ADCY5 ADCY6 ADCY7 ADCY8 ADCY9 BST1 CD38 GUCY1A1 GUCY1A2 GUCY1B1 GUCY2C GUCY2D GUCY2F NPR1 NPR2 TKFC
